Organism: Homo sapiens
Source: miEAA, miRWalk GO mature

microRNAs (2):
hsa-miR-26b-5p, hsa-miR-124-3p

microRNA set: GO0018958 phenol containing compound metabolic process
